# S-adenosyl-L-methionine binding

Organism: Homo sapiens
Source: Gene Ontology annotations
Aspect: molecular function
Evidence codes: IBA biological aspect of ancestor; IDA direct assay; IEA electronic annotation; IPI physical interaction; ISS sequence or structural similarity; NAS non-traceable author statement

Binding to S-adenosyl-L-methionine.

Genes annotated directly (21):
- CBS (cystathionine beta-synthase): enables, IDA PMID:22985361
- FTSJ1 (FtsJ RNA 2'-O-methyltransferase 1): enables, IDA PMID:32558197
- GNMT (glycine N-methyltransferase): enables, IBA
- HEMK2 (HemK methyltransferase 2, ETF1 glutamine and histone H4 lysine): enables, IDA PMID:31636962
- KMT5B (lysine methyltransferase 5B): enables, ISS
- KMT5C (lysine methyltransferase 5C): enables, IDA PMID:24049080
- METTL17 (methyltransferase like 17): enables, ISS; IEA
- METTL3 (methyltransferase 3, N6-adenosine-methyltransferase complex catalytic subunit): enables, IDA PMID:27281194; IDA PMID:27373337
- METTL5 (methyltransferase 5, N6-adenosine): enables, IDA PMID:31328227
- MOCS1 (molybdenum cofactor synthesis 1): enables, IEA
- PCIF1 (phosphorylated CTD interacting factor 1): enables, IDA PMID:30467178
- PRMT1 (protein arginine methyltransferase 1): enables, IDA PMID:26876602; IEA
- PRMT8 (protein arginine methyltransferase 8): enables, IDA PMID:26876602; IEA
- SAMTOR (S-adenosylmethionine sensor upstream of mTORC1): enables, IDA PMID:29123071; IDA PMID:35776786
- SETD6 (SET domain containing 6, protein lysine methyltransferase): enables, IDA PMID:21515635
- SPOUT1 (SPOUT domain containing methyltransferase 1): enables, IDA PMID:39671501
- SUV39H2 (SUV39H2 histone lysine methyltransferase): enables, IDA PMID:20084102
- TFB1M (transcription factor B1, mitochondrial): enables, IDA PMID:31251801; IEA
- TPMT (thiopurine S-methyltransferase): enables, IDA PMID:18484748; IDA PMID:657528
- TSR3 (TSR3 ribosome maturation factor): enables, IEA
- ZCCHC4 (zinc finger CCHC-type containing 4): enables, IDA PMID:31695039

Shown not to apply (1):
- METTL14 (methyltransferase 14, N6-adenosine-methyltransferase non-catalytic subunit): enables, IDA PMID:27281194

Complexes and other annotated entities (3):
- Mitochondrial tRNA:m(1)R9 methyltransferase complex: enables, IDA PMID:23042678
- tRNA (adenine(58)-N(1))-methyltransferase complex: enables, IPI PMID:26470919
- BUD23-TRM112 methyltransferase complex: enables, NAS PMID:25851604

Identifier: GO:1904047
Parent terms: is a cation binding; is a sulfur compound binding
